# ZNF131 (zinc finger and BTB domain containing 35)

Organism: Homo sapiens
Source: ChEA3 tissue library, muscle
Content: genes co-expressed with the factor in samples of this tissue

Co-expressed genes (300):
POLK KIF27 NPAT CENPC CEP295 ZNF141 PGGT1B ANKRD36 ZNF573 SUGT1 CRLF3 GDAP2 GAN BDP1 WRN SUZ12P1 ZNF283 USP37 ERCC6L2 ZNF701 ZNF451 EDRF1 ZNF644 ATAD2B CCDC66
THADA TAOK1 HYCC2 USP3 ZNF548 SCLT1 AFG2A ZNF121 BIRC6 VCPIP1 ZNF543 ZNF529 PARGP1 GPATCH2L TOR1AIP2 TMEM33 AHCTF1 PPP6R3 KCNJ13 ANKRD36C ZNF234 PTPN2 RP11-1023L17.1 BAZ2B ZFP30
ZNF417 ESCO1 TRIP11 TRPM7 CCDC18 NBEAL1 MGA BCLAF3 ZNF44 CHD9 EPC1 USP34 MTERF1 XRN1 RP11-252A24.2 INO80D GAPVD1 FRG1HP CSPP1 ARID4B BMS1P2 ZNF518A CTD-2026D20.3 RSU1P3 CPLANE1
GUSBP2 SENP5 ANKRD36B MAP3K2 CASP8AP2 AHI1 ZNF484 ZZZ3 GCC2 NSUN6 ERCC4 PIK3C3 BMS1P1 RAPGEF6 ZBTB11 KIN ZNF557 ZNF805 MKLN1 ZNF570 DENND6A ZNF808 HMBOX1 ZNF567 LCORL
PHIP PDXDC2P BRWD1 ZNF569 UBE2Q2P2 TAF1 LRIG2 LCOR WAPL ZNF605 RSBN1L CEP192 WDR89 CEP57L1 INTS6 SLC38A6 PHF3 ZNF721 KRIT1 TYW5 NCOR1 PAPOLG ZNF782 HAPSTR1 UBR5
VPS13C UBE2Q2P1 HOOK3 BRAF TMEM161B ZNF460 ZNF264 PLEKHA3 ZNF891 ANKRD17 ALMS1 TLK2 ABRAXAS1 KANSL1L AGO3 ZNF615 MDM4 ORC2 MRPL42 ZNF136 RUFY2 STK4 ANGEL2 ZNF674 TTC21B
CWF19L2 MCPH1 LRRC37B ZNF791 ATM SETX FNIP1 TAC4 VTI1A ZNF549 USP45 RBM12B CH17-472G23.2 RP11-9J18.1 ZNF490 GTF2H2C RLF CREB1 GTPBP10 SCAF11 MED13 LIN7C ZNF624 RRN3P1 ANKRD12
ZNF790 SENP6 NOL10 HAUS2 DMXL1 MYO9A ZNF441 DLEU1 SBNO1 ZNF81 ZNF525 CTDSPL2 ZNF736 USP8 ZNF761 CEP350 ZNF280D CEP128 RCL1 ZNF587B SANBR PIKFYVE RTTN ZNF595 ARFGEF1
AKAP9 RP11-449H3.3 CCT6A3P ZNF765 ZNF430 SLC60A2 ZNF510 OTULIN MLH3 SMG1P1 SPICE1 ZNF583 FOXN2 RRP8 SPAG9 ZNF638 APC PHC3 NOL9 BMS1P17 SHPRH CEBPZ CCDC200 INPP5B DIAPH2
ARIH1 CEP97 APLF RANBP2 ZNF649 CNTLN ZNF383 ICE2 TEX10 LINS1 RICTOR PKD2L2 INVS NAA25 ZNF440 SDCCAG8 ADAM20P1 CCDC150P1 SMG1P5 ZBED6 ZNF292 ATR ZBTB37 USP49 RP11-33B1.1
ZMYM4 ADAM20 UHRF2P1 ZNF546 DNAI4 N4BP2L2 ZNF766 SCIMP PIAS2 NEK4 PCF11 MCM9 CYP20A1 SMIM8 ZBTB20 DHX57 RNF169 SRFBP1 C2orf92 CNOT2 RALGAPA1 KIAA0825 ZNF236 ZNF800 PCDHGA8
FANCM KDM5A FBXL20 ZNF250 HLA-DPB2 PFN1P2 AP3B2 TRIP12 CATSPERB CPSF2 RBBP5 RBM15 LTN1 DNAL1 RP11-815J4.6 ATRX FBXL13 PHLPP2 PPFIA1 TAS2R12P KRABD5 LRRC37A15P RP11-176H8.1 AC002429.5 UBR1
